Organism: Homo sapiens
Source: Harmonizome dataset COMPARTMENTS Curated Protein Localization Evidence Scores 2025
Set type: cellular component
Association: protein-cellular component associations by integrating evidence from manual literature curation
Measurement: association by literature curation

Genes (145):
- AKAP14 (A-kinase anchoring protein 14)
- DNAAF1 (dynein axonemal assembly factor 1)
- SPAG8 (sperm associated antigen 8)
- CEP162 (centrosomal protein 162)
- TOGARAM1 (TOG array regulator of axonemal microtubules 1)
- DNAH9 (dynein axonemal heavy chain 9)
- INPP5E (inositol polyphosphate-5-phosphatase E)
- SPACA9 (sperm acrosome associated 9)
- CFAP77 (cilia and flagella associated protein 77)
- CFAP210 (cilia and flagella associated protein 210)
- CCSAP (centriole, cilia and spindle associated protein)
- CFAP53 (cilia and flagella associated protein 53)
- DNAH3 (dynein axonemal heavy chain 3)
- ENKUR (enkurin, TRPC channel interacting protein)
- EFHB (EF-hand domain family member B)
- SAXO1 (stabilizer of axonemal microtubules 1)
- NME7 (NME/NM23 family member 7)
- TUBB4A (tubulin beta 4A class IVa)
- TUBB4B (tubulin beta 4B class IVb)
- CCDC146 (coiled-coil domain containing 146)
- CFAP20 (cilia and flagella associated protein 20)
- DNALI1 (dynein axonemal light intermediate chain 1)
- MNS1 (meiosis specific nuclear structural 1)
- SSNA1 (SS nuclear autoantigen 1)
- EFHC2 (EF-hand domain containing 2)
- CIMIP2B (ciliary microtubule inner protein 2B)
- TUBA1A (tubulin alpha 1a)
- CFAP126 (cilia and flagella associated protein 126)
- SPATA7 (spermatogenesis associated 7)
- TEKT4 (tektin 4)
- RIBC2 (RIB43A domain with coiled-coils 2)
- CIMIP2C (ciliary microtubule inner protein 2C)
- TEKT2 (tektin 2)
- DRC3 (dynein regulatory complex subunit 3)
- TEKT3 (tektin 3)
- DCDC2 (doublecortin domain containing 2)
- TEKT1 (tektin 1)
- CFAP161 (cilia and flagella associated protein 161)
- DNAH17 (dynein axonemal heavy chain 17)
- ODAD2 (outer dynein arm docking complex subunit 2)
- CFAP144 (cilia and flagella associated protein 144)
- RPGRIP1L (RPGRIP1 like)
- DYNLT4 (dynein light chain Tctex-type 4)
- PACRG (parkin coregulated)
- DRC4 (dynein regulatory complex subunit 4)
- PIK3C3 (phosphatidylinositol 3-kinase catalytic subunit type 3)
- RSPH14 (radial spoke head 14 homolog)
- CFAP70 (cilia and flagella associated protein 70)
- CFAP206 (cilia and flagella associated protein 206)
- CFAP74 (cilia and flagella associated protein 74)
- WDR35 (WD repeat domain 35)
- IFT140 (intraflagellar transport 140)
- CFAP91 (cilia and flagella associated protein 91)
- MAP1LC3B (microtubule associated protein 1 light chain 3 beta)
- CFAP73 (cilia and flagella associated protein 73)
- CFAP46 (cilia and flagella associated protein 46)
- CFAP45 (cilia and flagella associated protein 45)
- DYNC2I2 (dynein 2 intermediate chain 2)
- ODAD1 (outer dynein arm docking complex subunit 1)
- SEPTIN2 (septin 2)
- SEPTIN7 (septin 7)
- SEPTIN9 (septin 9)
- BBOF1 (basal body orientation factor 1)
- DNAI4 (dynein axonemal intermediate chain 4)
- ODAD4 (outer dynein arm docking complex subunit 4)
- CFAP251 (cilia and flagella associated protein 251)
- ODAD3 (outer dynein arm docking complex subunit 3)
- CFAP43 (cilia and flagella associated protein 43)
- DNAL1 (dynein axonemal light chain 1)
- CCDC40 (coiled-coil domain 40 molecular ruler complex subunit)
- ATG7 (autophagy related 7)
- ATG5 (autophagy related 5)
- RSPH4A (radial spoke head component 4A)
- IQUB (IQ motif and ubiquitin domain containing)
- ROPN1L (rhophilin associated tail protein 1 like)
- CFAP100 (cilia and flagella associated protein 100)
- RP1L1 (RP1 like 1)
- RSPH9 (radial spoke head component 9)
- DNAH1 (dynein axonemal heavy chain 1)
- CFAP221 (cilia and flagella associated protein 221)
- DNAH2 (dynein axonemal heavy chain 2)
- DNAH11 (dynein axonemal heavy chain 11)
- SPAG6 (sperm associated antigen 6)
- CFAP54 (cilia and flagella associated protein 54)
- GABARAP (GABA type A receptor-associated protein)
- RSPH3 (radial spoke head 3)
- RSPH1 (radial spoke head component 1)
- PIK3R4 (phosphoinositide-3-kinase regulatory subunit 4)
- ARFGEF2 (ARF guanine nucleotide exchange factor 2)
- EFHC1 (EF-hand domain containing 1)
- WDR11 (WD repeat domain 11)
- ARL6 (ARF like GTPase 6)
- CFAP61 (cilia and flagella associated protein 61)
- SPEF1 (sperm flagellar and cilia associated 1)
- MAP4 (microtubule associated protein 4)
- BRWD1 (bromodomain and WD repeat domain containing 1)
- DYDC1 (DPY30 domain containing 1)
- DRC1 (dynein regulatory complex subunit 1)
- DNAJB13 (DnaJ heat shock protein family (Hsp40) member B13)
- CAMSAP3 (calmodulin regulated spectrin associated protein family member 3)
- NME5 (NME/NM23 family member 5)
- ATG16L1 (autophagy related 16 like 1)
- TTLL8 (tubulin tyrosine ligase like 8)
- AMBRA1 (autophagy and beclin 1 regulator 1)
- DNAH5 (dynein axonemal heavy chain 5)
- ATG14 (autophagy related 14)
- TTLL3 (tubulin tyrosine ligase like 3)
- DNAI1 (dynein axonemal intermediate chain 1)
- DNAI2 (dynein axonemal intermediate chain 2)
- DNAI3 (dynein axonemal intermediate chain 3)
- CCDC63 (coiled-coil domain containing 63)
- NME8 (NME/NM23 family member 8)
- CFAP36 (cilia and flagella associated protein 36)
- SPATA4 (spermatogenesis associated 4)
- SPAG17 (sperm associated antigen 17)
- SPAG16 (sperm associated antigen 16)
- IFT70A (intraflagellar transport 70A)
- IFT70B (intraflagellar transport 70B)
- LINC02610 (long independently transcribed non-coding RNA 2610)
- ADAMTSL4-AS2 (ADAMTSL4 antisense RNA 2)
- DNAAF19 (dynein axonemal assembly factor 19)
- RSPH6A (radial spoke head 6 homolog A)
- DRC2 (dynein regulatory complex subunit 2)
- DNAH12 (dynein axonemal heavy chain 12)
- LRRC43 (leucine rich repeat containing 43)
- WDR54 (WD repeat domain 54)
- MAPRE2 (microtubule associated protein RP/EB family member 2)
- DNHD1 (dynein heavy chain domain 1)
- CCDC39 (coiled-coil domain 39 molecular ruler complex subunit)
- DYNC2H1 (dynein cytoplasmic 2 heavy chain 1)
- HYDIN (HYDIN axonemal central pair apparatus protein)
- WDPCP (WD repeat containing planar cell polarity effector)
- KIFAP3 (kinesin associated protein 3)
- BBS7 (Bardet-Biedl syndrome 7)
- LCA5L (lebercilin LCA5 like)
- DNAH8 (dynein axonemal heavy chain 8)
- IFT172 (intraflagellar transport 172)
- LCA5 (lebercilin LCA5)
- SAXO2 (stabilizer of axonemal microtubules 2)
- DNAI7 (dynein axonemal intermediate chain 7)
- IFT54 (intraflagellar transport 54)
- BBS1 (Bardet-Biedl syndrome 1)
- DNAH7 (dynein axonemal heavy chain 7)
- DYNC2LI1 (dynein cytoplasmic 2 light intermediate chain 1)
- CFAP52 (cilia and flagella associated protein 52)

Gene set: Axoneme
The bundle of microtubules and associated proteins that forms the core of cilia (also called flagella) in eukaryotic cells and is responsible for their movements. (Gene Ontology, GO_0005930)
Link: http://amigo.geneontology.org/amigo/term/GO:0005930
